Organism: Mus musculus
Source: Gene Ontology annotations
Aspect: cellular component
Evidence codes: IBA biological aspect of ancestor; IDA direct assay; IEA electronic annotation; IPI physical interaction; ISO sequence orthology; ISS sequence or structural similarity

Genes annotated directly (3):
- Rnaseh2b: part of, IDA PMID:19923215; IPI PMID:19923215; IEA; ISS; 2 more
- Rnaseh2c: part of, IDA PMID:19923215; IPI PMID:19923215; IEA; ISS; 2 more
- Rnaseh2a: part of, IDA PMID:19923215; IPI PMID:19923215; ISS; IBA; 2 more

GO term: ribonuclease H2 complex
A protein complex that possesses ribonuclease H activity, in which the catalytic subunit is a member of the RNase H2 (or HII) class. For example, in Saccharomyces the complex contains Rnh201p, Rnh202p and Rnh203p.
Identifier: GO:0032299
Synonyms: RNase H2 complex
Parent terms: is a intracellular protein-containing complex; is a catalytic complex
